# VB9

Organism: Caenorhabditis elegans
Source: WormBase anatomy annotations

Ventral cord motor neuron, innervates ventral body muscles

Genes expressed here (18):
- ace-2 (Carboxylic ester hydrolase): WBPaper00049020
- acr-2 (Acetylcholine receptor subunit beta-type acr-2): WBPaper00060815
- acr-5 (Acetylcholine receptor subunit alpha-type acr-5): WBPaper00060815
- bnc-1 (Basonuclin zinc finger protein homolog): WBPaper00051453 | enriched, WBPaper00061651; WBPaper00066550
- ceh-12 (Homeobox domain-containing protein;Homeobox protein ceh-12): WBPaper00029115; WBPaper00060123 | enriched, WBPaper00061651
- cfi-1 (AT-rich interactive domain-containing protein cfi-1): WBPaper00051453 | enriched, WBPaper00066550
- cho-1 (High-affinity choline transporter 1): WBPaper00049020
- dbl-1 (Protein dbl-1): WBPaper00003401
- del-1 (Amiloride-sensitive sodium channel subunit alpha;Degenerin del-1): WBPaper00051453 | enriched, WBPaper00066550
- exc-7 (RRM domain-containing protein): WBPaper00058767 | enriched, WBPaper00061651; WBPaper00066550
- flp-3 (TPLGTMRF-amide): WBPaper00060815
- lin-39 (Homeobox protein lin-39): WBPaper00059042; WBPaper00060123; WBPaper00062521 | enriched, WBPaper00066550
- lin-41 (Protein lin-41): WBPaper00061922
- mab-5 (Homeobox protein mab-5): WBPaper00060123; WBPaper00062521
- pag-3 (Zinc finger protein GFI1 homolog pag-3): WBPaper00002800; WBPaper00005229
- unc-17 (Vesicular acetylcholine transporter unc-17): WBPaper00049020 | enriched, WBPaper00061651; WBPaper00066550
- unc-3 (Transcription factor unc-3): WBPaper00059042
- unc-6 (Netrin unc-6): WBPaper00002378 | enriched, WBPaper00066550

Genes expressed here: WBPaper00060123 (19):
ceh-82 ceh-20 nsy-7 ceh-30 unc-62 ceh-100 ceh-39 ceh-38 ceh-74 ceh-21 ceh-48 ceh-41 ceh-89 ceh-58 ceh-18 vab-3 ceh-44 ceh-88 zfh-2

Genes expressed here: enriched, WBPaper00061651 (145):
C53C7.5, Y43F8B.2, mec-1, hsp-110, T28D6.5, ssb-1, hsp-90, F26H9.5, K09F6.13, eef-1A.2, ubq-1, nssp-21, scp-1, twk-48, mvk-1, gem-4, F22B5.4, hsp-1, rplp-0, let-70, oaz-1, kpc-1, C01C4.3, F41B4.3, M04F3.4,
R107.5, unc-80, lgg-1, flp-9, Y55B1BR.6, nssp-78, linc-7, fat-1, hsp-3, zip-2, twk-29, eat-6, tent-5, T19C3.3, slfl-5, oig-5, C30E1.9, nra-1, K07C11.7, pgk-1, cebp-1, rop-1, dnj-13, ubql-1, ND6,
C24A3.2, unc-69, dhs-17, Y53F4B.14, F45E1.1, cgp-1, gpd-2, pdi-6, unc-1, cdka-1, lec-3, mbf-1, pygl-1, hsp-16.2, drap-1, C05C12.6, F17C11.11, tbb-2, flp-18, unc-76, T01C1.4, F14B4.1, soem-1, acly-1, spc-1,
ZK287.1, azin-1, rilp-1, mdh-1, Y119C1B.3, MTCE.7, mdt-26, xbp-1, par-5, crt-1, cka-2, unc-44, ZC155.2, F58B3.6, aqp-7, Y53F4B.51, K09F6.10, ttll-12, nanp-1, pck-1, snap-1, F53C3.6, glb-22, hsp-16.41, pan-1,
frm-1, ccb-1, cpx-1, hsp-4, ipgm-1, zig-8, hmg-1.1, pdi-3, nssp-12, unc-116, clip-1, F08G5.3, pab-2, tos-1, ran-1, F54E4.4, hil-3, enol-1, mec-12, ldh-1, hsp-16.11, his-72, lep-5, hil-2, chdp-1,
rab-3, tpi-1, txt-13, unc-108, K09F6.9, aip-1, aldo-1, ric-4, F08D12.12, blos-2, dars-1, F53C3.4, C37C3.2, vps-60, ftt-2, flp-11, tba-2, F40A3.4, hxk-1, sod-4

Genes expressed here: enriched, WBPaper00061651; WBPaper00066550 (50):
madd-4, mihp-1, F38B6.17, nlp-15, snt-1, DH11.5, twk-49, unc-41, unc-13, W05H12.1, dmsr-2, jnk-1, vnut-1, F43C9.2, dap-1, F47D12.3, tsp-7, mfsd-6, gar-2, twk-46, hex-1, ZK622.5, hsp-70, lin-15A, cle-1,
asic-1, W02C12.2, nrx-1, nlp-9, lin-15B, gpc-2, C13A2.12, C35B1.2, F55C12.4, lgc-31, nep-21, nlp-21, snb-1, his-24, nlp-71, twk-43, gpr-158, twk-30, nlp-58, F52A8.3, zyx-1, pfk-1.1, F35A5.8, VM106R.1, F38B6.2

Genes expressed here: enriched, WBPaper00066550 (185):
acox-1.5, acr-15, acs-2, B0361.4, bar-1, ben-1, bug-1, C01F1.6, C04E6.7, C08G9.1, C09G1.4, C11H1.7, C18A11.1, C26D10.6, C44B11.6, C44H4.6, C47E12.12, C47E8.3, C54G7.1, cal-2, calm-1, ccep-135, cdh-1, cest-19, cla-1,
clh-2, cls-3, cnnm-3, crb-3, cutl-17, cutl-19, D2085.7, dmsr-4, dmsr-5, dnj-5, dop-3, egl-10, egl-30, ercc-1, F02A9.1, F02A9.7, F08F3.1, F13E9.11, F14B6.2, F19C6.3, F26A3.4, F26F12.3, F29B9.12, F35H12.1, F36G3.2,
F39E9.7, F43G6.4, F46C8.3, F47F2.1, F47G4.4, F54E4.3, F57B1.5, F57B7.2, F58F9.1, F59B8.1, far-1, far-2, feh-1, flp-16, frpr-13, gcy-12, glb-2, glb-7, gnrr-4, gta-1, H10E21.5, H35B03.1, hecw-1, hum-1, ina-1,
K01F9.2, K03H6.5, K09E4.4, K11H12.7, kin-1, kvs-1, kvs-2, lact-5, lelo-2, lgc-46, lgc-57, linc-25, linc-35, lron-3, M03E7.1, M03F8.6, marc-5, mbl-1, mca-3, mgl-3, mig-1, nca-2, ncam-1, ncx-2, nep-11,
nlp-14, npr-37, npr-43, nssp-11, nssp-19, nssp-20, nssp-57, nssp-70, pck-2, pde-4, pdfr-1, pezo-1, pfkb-1.2, phac-1, pmp-3, pqn-52, prk-1, pxd-1, R04E5.8, R13H4.5, ret-1, rfip-1, rgs-4, rpl-17, rpy-1,
rskd-1, sax-7, sca-1, seb-3, slc-17.2, slo-2, sng-1, sos-1, sto-6, sulp-2, syg-2, T02E1.8, T05H10.8, T10C6.7, T13H5.1, T14B4.8, T15B12.1, T19C4.5, T23F2.3, T28B8.1, tag-180, tag-68, tbc-17, tlk-1, tlp-1,
tns-1, tol-1, tpst-1, tre-2, trhr-1, trp-1, ttbk-7, twk-13, twk-35, twk-40, twk-7, unc-112, unc-2, unc-53, unc-54, unc-58, unc-77, vab-1, vab-23, vab-8, vab-9, W02B8.1, W06F12.2, Y18H1A.18, Y32F6A.4,
Y46D2A.1, Y53F4B.45, Y54E2A.10, Y67D8C.9, Y76B12C.9, Y97E10C.1, zig-10, ZK1320.13, zoo-1, ztf-26

Identifier: WBbt:0004627
Parent terms: is a ventral cord neuron; is a VB neuron
